Organism: Homo sapiens
Source: Human Phenotype Ontology gene annotations

Genes with this phenotype in their diseases (1):
- FGF3 (fibroblast growth factor 3): Deafness with labyrinthine aplasia, microtia, and microdontia (ORPHA:90024, very frequent); deafness with labyrinthine aplasia, microtia, and microdontia (OMIM:610706, 9/9)

Phenotype: Aplasia of the inner ear
Absence of the inner ear due to a developmental defect.
Identifier: HP:0011372
Synonyms: Absent inner ear; Aplasia of the labyrinth; Labyrinthine aplasia; Michel deformity
Parent terms: is a Aplasia/Hypoplasia of the inner ear
